Transcription factor: Rfx2 (regulatory factor X, 2 (influences HLA class II expression))
Species: Mus musculus
Database: TFLink, small- and large-scale evidence

Targets (1420):
1500011B03Rik, 1700001O22Rik, 1700003H04Rik, 1700006A11Rik, 1700010I14Rik, 1700018F24Rik, 1700025B11Rik, 1700029H14Rik, 4921504E06Rik, 4930507D05Rik, 4930519G04Rik, 4930550C14Rik, 4930564D02Rik, 4931429L15Rik, 4933407L21Rik, 4933424G06Rik, 4933427D14Rik, 4933430I17Rik, 6820408C15Rik, A930002H24Rik, Aagab, Abhd17b, Abhd2, Abhd4, Abl1,
Acer2, Acox3, Actl7b, Actr1b, Actr6, Actrt1, Acyp1, Adarb1, Adsl, Agbl2, Agbl3, Agbl4, Agpat1, Agtrap, Ahi1, Ak1, Ak8, Ak9, Akap11, Akap3, Akap9, Akirin1, Akr1e1, Alg12, Alkbh5,
Alms1, Alyreffm1, Amz2, Angel1, Ank2, Ankef1, Ankfy1, Ankmy1, Ankrd13d, Ankrd42, Ankrd45, Ankrd48, Ankrd54, Ankrd6, Ankrd69, Ankrd7, Anks3, Ano3, Ap1m1, Ap1s1, Ap2a1, Ap2b1, Ap2s1, Ap3d1, Ap4b1,
Ap4m1, Apc2, Apobec4, Apoo, Arf2, Arf3, Arfip1, Arhgap1, Arhgef40, Arid4a, Arl14ep, Arl2bp, Arl3, Arl4a, Arl6, Armc3, Armc9, Armh1, Arpc5, Arrdc3, Arrdc4, Arvcf, Asb1, Asb7, Aspm,
Aste1, Asz1, Atf6, Atosa, Atp10d, Atp2b4, Atp5f1a, Atp5f1e, Atp6v1a, Atp6v1d, AU041133, Azin2, B230307C23Rik, B3galt5, B9d1, B9d2, Bad, Baiap2, Baiap3, Banp, Bbs1, Bbs12, Bbs4, Bbs5, Bbs7,
Bbs9, BC025920, BC061237, Bcap31, Bcar3, Bcl2l14, Bdp1, Best1, Bicdl1, Bin3, Blzf1, Bola3, Braf, Brat1, Brca1, Brms1, Btbd16, Btbd17, Btrc, Bud13, Bud23, Cabcoco1, Cabin1, Cacfd1, Cacna1a,
Cacng8, Cacybp, Calm1, Calm2, Calm3, Calr3, Camk2a, Camk2d, Camkmt, Cand1, Capn10, Caps2, Carmil1, Cars1, Casp6, Catspere2, Catsperg1, Catsperg2, Cbx6, Cbx8, Cby1, Ccbe1, Ccdc102a, Ccdc107, Ccdc110,
Ccdc126, Ccdc13, Ccdc138, Ccdc146, Ccdc148, Ccdc150, Ccdc157, Ccdc158, Ccdc166, Ccdc169, Ccdc175, Ccdc180, Ccdc181, Ccdc184, Ccdc191, Ccdc192, Ccdc30, Ccdc32, Ccdc34, Ccdc39, Ccdc42, Ccdc57, Ccdc59, Ccdc60, Ccdc73,
Ccdc8, Ccdc81, Ccdc92, Ccer1, Ccna1, Ccnc, Ccnh, Ccno, Ccnt1, Ccp110, Ccpg1, Cd2, Cd82, Cdc37, Cdc42bpa, Cdipt, Cdiptos, Cdk20, Cdk2ap2, Cdk4, Cdk9, Cdkl1, Cdkl3, Cdkl5, Cebpz,
Celf3, Celf5, Celf6, Cenpf, Cep104, Cep112, Cep120, Cep128, Cep135, Cep152, Cep162, Cep164, Cep170, Cep19, Cep290, Cep295nl, Cep41, Cep57l1, Cep89, Cers1, Cetn2, Cetn4, Cfap119, Cfap126, Cfap144,
Cfap161, Cfap184, Cfap20, Cfap206, Cfap20dc, Cfap221, Cfap251, Cfap263, Cfap298, Cfap300, Cfap36, Cfap410, Cfap44, Cfap45, Cfap46, Cfap52, Cfap53, Cfap54, Cfap57, Cfap58, Cfap61, Cfap65, Cfap69, Cfap70, Cfap73,
Cfap74, Cfap77, Cfap91, Cfap97d1, Cfap97d2, Chchd2l2, Chchd3, Chd4, Cherp, Chmp1a, Chn1, Churc1, Cibar2, Cimap3, Cimip2c, Cimip4, Cinp, Cipc, Clba1, Clcn3, Clcn6, Clec2m, Cln3, Clpx, Clxn,
Cmpk2, Cmtr2, Cngb1, Cnpy3, Cog7, Col19a1, Copb2, Cops2, Cops3, Copz1, Coq4, Coq6, Coq8b, Cox11, Cox20, Cpap, Cpd, Cplane2, Cpne5, Cpt1b, Cracd, Creld2, Crip2, Crispld2, Crnkl1,
Cryzl1, Csnk1d, Csnk1g1, Csnk1g2, Ctxn1, Ctxn2, Cwc25, Cwf19l2, Cxxc1, Cyb561a3, Cyp46a1, Cystm1, Cyth2, D130043K22Rik, Dab2ip, Dach2, Dad1, Dagla, Dalrd3, Daw1, Dbn1, Dcaf12, Dcaf15, Dcaf6, Dclre1b,
Dcp1b, Dctn3, Dcun1d3, Ddx24, Ddx31, Ddx39b, Ddx41, Dennd2a, Dennd4b, Derl1, Desi2, Deup1, Dffb, Dhx16, Dhx32, Dhx40, Dip2b, Dis3, Dis3l, Dixdc1, Dlec1, Dlg4, Dmwd, Dmxl2, Dnaaf11,
Dnaaf19, Dnaaf2, Dnaaf3, Dnaaf4, Dnaaf5, Dnaaf6, Dnah1, Dnah10, Dnah11, Dnah6, Dnah7a, Dnah7c, Dnah9, Dnai2, Dnai3, Dnai4, Dnai7, Dnaja1, Dnajb13, Dnajb2, Dnajc1, Dnajc10, Dnajc16, Dnajc25, Dnajc30,
Dnajc7, Dnal1, Dnal4, Dnali1, Doc2a, Dohh, Dpcd, Dpf3, Dph3, Dpm1, Dpy19l2, Dpysl5, Drc1, Drc11, Drc2, Drc3, Drc4, Drc7, Drc8, Dtwd1, Dusp13, Dusp18, Dusp3, Dusp6, Dxo,
Dydc1, Dym, Dync2h1, Dync2li1, Dynll1, Dynlrb2, Dynlt2b, Dyrk1a, Dyrk1b, Dyrk3, Dzip1, E2f3, E2f5, E2f8, E330034G19Rik, E4f1, Eaf2, Ebna1bp2, Ech1, Ect2, Edem3, Eef2kmt, Efcab12, Efcab6, Efcab7,
Efhb, Efhd2, Efl1, Eftud2, Ehd1, Eif2b2, Eif2s1, Eif4a3, Eif5a2, Elapor1, Elmod2, Emc4, Enkd1, Enkur, Eno1, Enox1, Enpp2, Entpd1, Epb41l4a, Ephb3, Erich2, Erich6, Erich6b, Etfbkmt, Etfrf1,
Etv1, Faap24, Fam110a, Fam120b, Fam131a, Fam135b, Fam161a, Fam167a, Fam185a, Fam204a, Fam216a, Fam227a, Fam227b, Fam229b, Fam234a, Fam32a, Fam53b, Fam76a, Fam81a, Fam90a1b, Fam98b, Fanci, Fank1, Fbxl18, Fbxo36,
Fbxw7, Fbxw9, Fez1, Fgd3, Fgf20, Fhad1, Fig4, Figla, Fkbpl, Flacc1, Flad1, Fndc11, Fntb, Folh1, Foxj1, Foxn2, Foxo6, Fscn1, Fsip1, Fto, Fuz, Fzr1, Gabarapl2, Gabrg1, Galk2,
Gck, Gde1, Gdf1, Gemin8, Gen1, Get3, Gfer, Gk2, Gla, Glb1l, Glb1l2, Glipr1l1, Glrp1, Glt8d1, Gm10717, Gm10941, Gm1123, Gm11444, Gm11992, Gm17078, Gm17174, Gm20503, Gm21149, Gm27029, Gm44503,
Gm49486, Gm5444, Gm6401, Gm7361, Gm8127, Gm8232, Gm9758, Gm9837, Gmppb, Gnas, Gnaz, Gnb2, Gnl1, Gnl2, Golgb1, Golm2, Gorasp1, Got1, Got1l1, Gpatch2, Gpatch2l, Gpatch4, Gpkow, Gpn3, Gpr107,
Gpr135, Gpr137, Grb10, Grm3, Grwd1, Gsdme, Gstz1, Gtf2e2, Gtf2f1, Gtf3c1, Gtf3c4, Gykl1, Gzmk, H13, H2-Eb1, Hat1, Hc, Hdac5, Hdgfl1, Heatr4, Hipk4, Hirip3, Hmcn1, Hmgcr, Hmgcs1,
Hmgn2, Hmox2, Hnrnph2, Hoatz, Hpcal4, Hras, Hsp90aa1, Hsp90b1, Hspa1a, Hspa1l, Hspa4l, Hspb6, Hsph1, Hydin, Ido2, Ift122, Ift172, Ift22, Ift38, Ift43, Ift52, Ift54, Ift56, Ift57, Ift70a2,
Ift70b, Ift74, Ift81, Ift88, Iftap, Igbp1b, Igsf11, Igsf9, Impg2, Ino80c, Ino80e, Inpp4a, Ints4, Ints5, Intu, Ip6k1, Ip6k2, Ipmk, Ipo11, Ipo4, Iqank1, Iqce, Iqcg, Iqch, Iqck,
Iqsec1, Iqub, Ireb2, Itgb3bp, Itprip, Itsn1, Izumo3, Jakmip2, Jam2, Jam3, Jkampl, Jmjd8, Josd2, Jun, Katnb1, Katnip, Kbtbd4, Kcnc1, Kcnip2, Kcnip3, Kcnip4, Kcnj9, Kcnu1, Kdm4a, Kdm6b,
Kiaa0895, Kif18a, Kif1b, Kif20b, Kif23, Kif24, Kif3b, Kif6, Kif9, Kifbp, Kiz, Klf13, Klf2, Klhdc10, Klhdc9, Klhl18, Klhl28, Kmt5c, Knop1, Kntc1, Kpna6, Krt39, Krt73, Krtap24-1, Kti12,
Lbhd1, Lca5, Lcorl, Ldhal6b, Lekr1, Leng8, Liat1, Lingo1, Lins1, Lkaaear1, Lman2l, Lmbrd1, Lmntd2, Lmtk3, Lpin2, Lrguk, Lrif1, Lrrc23, Lrrc24, Lrrc27, Lrrc34, Lrrc37a, Lrrc43, Lrrc46, Lrrc49,
Lrrc56, Lrrc73, Lrrc74b, Lrriq1, Lrriq4, Lsm10, Lss, Ltbp4, Lyrm1, Lyrm4, Lyrm7, Lyst, Lztfl1, Macrod2, Mafa, Mafg, Mak, Mall, Man1b1, Map10, Map1a, Map3k14, Map6, Map9, Mapk10,
Mapk7, Mapkbp1, Mapre3, Marchf10, Marchf3, Marchf8, Mbd4, Mboat7, Mcm10, Mcm7, Mcmdc2, Mdga2, Mdh1, Me3, Meaf6, Meak7, Med25, Med31, Med9, Meig1, Mettl15, Mex3c, Mfsd6, Mgat1, Mia3,
Mib2, Micos10, Micos13, Mid1ip1, Mier1, Mindy4, Mink1, Mipep, Mks1, Mlec, Mlf1, Mns1, Moap1, Mocs3, Mok, Mon1b, Morn1, Morn2, Morn4, Morn5, Mpc1, Mpc2, Mpnd, Mpp2, Mroh9,
Mrpl10, Mrpl22, Mrpl53, Mrps9, Ms4a13, Ms4a20, Msh5, Msmo1, Mthfd2l, Mthfr, Mtmr12, Mtmr6, Mtr, Mtss2, Mtx1, Muc4, Mul1, Mus81, Myadm, Mycbp, Myg1, Myo10, Myo18a, Myo1b, Mypop,
Mzf1, N4bp2l2, Naa11, Naa20, Naa40, Naa50, Nabp2, Nacad, Naga, Nap1l1, Nap1l3, Nav2, Nbr1, Ncoa2, Ncoa5, Ndufa13, Ndufa8, Ndufaf7, Ndufb5, Ndufs3, Ndufs5, Nek11, Nek2, Nelfe, Nemp1,
Net1, Neurl1a, Nfkbib, Nicn1, Nkapd1, Nkiras2, Nme5, Nme7, Nol4, Notch4, Npcd, Nphp1, Nqo1, Nr1h2, Nrxn2, Nsdhl, Nsmce1, Nsmf, Nsun7, Ntmt1, Nucb2, Nudc, Nudt2, Numb, Nup50,
Oasl1, Odad2, Odad3, Odad4, Odc1, Odf2, Ogfod2, Oprl1, Orai2, Orai3, Osbpl10, Oscp1, Otub1, Otud5, Oxnad1, P4ha1, P4ha2, Pabir3, Pabpc4, Pacrgl, Pagr1a, Pak1ip1, Pak4, Pank2, Pard3,
Pask, Pbdc1, Pbx3, Pbx4, Pcdhb1, Pcf11, Pcgf1, Pcm1, Pcnx4, Pcsk1n, Pcsk4, Pdcl2, Pde9a, Pdgfa, Pds5b, Pdxp, Pef1, Peg3, Peli1, Per1, Pes1, Pex11a, Pex11g, Pex12, Pex5,
Pfkfb1, Pfn2, Phc2, Pheta2, Phf20, Phospho2, Phtf1, Phyhipl, Pi4k2a, Pick1, Pierce2, Pigt, Pigx, Pih1d2, Pik3cd, Pik3r2, Pim2, Pin1, Pin4, Pitpnm2, Pkig, Pkp4, Pla2g2c, Plcb2, Plekhd1,
Plin5, Plod3, Plxnb1, Pnkd, Pnkp, Pnma1, Pnma8a, Pnma8b, Pofut2, Pold2, Pold3, Pole3, Poli, Poll, Polr2f, Polr3h, Potefam1, Ppil6, Ppm1d, Ppm1e, Ppm1g, Ppp1r11, Ppp1r15b, Ppp1r21, Ppp1r42,
Ppp1r7, Ppp2r1a, Ppp2r3d, Ppp5c, Pramel12, Prdm4, Prepl, Prkar1a, Prkar1b, Prkar2a, Prkar2b, Prkcsh, Prkn, Prmt5, Proser3, Prpf19, Prr3, Prrt2, Prss44, Prss54, Psma5, Psmc3ip, Psmd13, Psmd8, Psme3ip1,
Pspc1, Ptdss2, Ptges2, Ptges3l, Ptpn13, Ptpn21, Ptpn4, Ptpn6, Pyroxd1, Qars1, Qpctl, Qsox2, Qtrt1, Qtrt2, Rab27a, Rab28, Rab36, Rab3il1, Rabl2, Rae1, Ralgapa1, Ranbp10, Rbl2, Rbm5, Rbms1,
Rcl1, Reep6, Rer1, Rfc2, Rfc5, Rfx1, Rfx2, Rfx3, Rfx4, Rgl1, Rgs22, Rgs3, Rhbdl1, Rhpn1, Ribc2, Riiad1, Rilpl2, Ring1, Rlf, Rnf126, Rnf138rt1, Rnf141, Rnf182, Rnf25, Rnf32,
Rnf40, Rnf41, Rnf5, Rpa3, Rpf2, Rpgr, Rpgrip1l, Rpl22l1, Rpl24, Rpl30, Rpl35, Rpl35a, Rpn1, Rpn2, Rpp38, Rps27, Rps3, Rps6kc1, Rptor, Rrp12, Rrp7a, Rsph1, Rsph10b, Rsph14, Rsph4a,
Rsph9, Rspry1, Rsrc2, Rtca, Rtl6, Rufy1, Rundc1, Rusf1, Ruvbl1, Sack1h, Safb2, Samd15, Samt3, Saxo2, Saxo4, Scml4, Sdc3, Sdcbp, Sdccag8, Sde2, Sec13, Sec16a, Sec22c, Sec61a2, Sel1l2,
Sema4a, Senp1, Senp2, Sertad3, Set, Sf3a1, Sf3b4, Sfr1, Sfxn2, Sgta, Sh2d6, Sh3bp1, Sh3gl3, Shank3, Shoc2, Shq1, Siah1b, Siah2, Sik1, Sik3, Sipa1l1, Sirt2, Sirt3, Siva1, Skic2,
Slc14a2, Slc25a14, Slc25a23, Slc25a3, Slc25a46, Slc35a2, Slc43a2, Slc4a8, Slc60a2b, Slf1, Smarcad1, Smc1b, Smc6, Smdt1, Smg7, Smim45, Smpd2, Smpd4, Snip1, Snrpd2, Snrpf, Sorbs2, Sox30, Spaca9, Spag1,
Spag16, Spag17, Spag6, Spag8, Spata17, Spata2, Spata33, Spata4, Spata45, Spata46, Spata6, Spata6l, Spata7, Spats1, Spcs1, Spcs2, Speer4a1, Speer4b, Speer4c1, Speer4e2, Spef1, Spef1l, Spef2, Spg21, Spice1,
Spindoc, Spint1, Spmap2, Spmap2l, Spmip11, Spout1, Srfbp1, Srsf7, Ssbp2, Ssbp3, Ssmem1, St13, St18, Stam2, Stk11ip, Stk16, Stk32c, Stk36, Stoml2, Stox1, Strn4, Stx8, Stxbp4, Supt6, Sv2c,
Syce3, Syngap1, Sys1, Syt5, Syt6, Tada2b, Taf1, Taf11, Taf15, Taok2, Tapbp, Tasp1, Tbc1d10a, Tbc1d19, Tbc1d31, Tbc1d32, Tbcd, Tbcel, Tbpl1, Tceal3, Tcp11, Tctn1, Tctn3, Tdrp, Tecpr2,
Tedc1, Tekt1, Tekt2, Tekt3, Tektl1, Tenm4, Tent5c, Tex21, Tex26, Tex47, Tex9, Tfeb, Tfip11, Thg1l, Thnsl1, Thop1, Tiam1, Timm10, Timm13, Tle6, Tm4sf5, Tm9sf1, Tm9sf4, Tm9sf5, Tmed10,
Tmed8, Tmem107, Tmem150c, Tmem167b, Tmem184c, Tmem209, Tmem216, Tmem218, Tmem219, Tmem225, Tmem231, Tmem232, Tmem237, Tmem270, Tmem53, Tmem67, Tmem89, Tmem8b, Tmem9, Tmtc3, Tmx4, Tnfrsf19, Tnnt2, Tnpo1, Togaram1,
Tom1l2, Tomm7, Tor2a, Tpcn2, Tpgs1, Tpm3, Tppp3, Tpte, Traip, Trim2, Trim34a, Trim37, Trim41, Trip12, Trip4, Trit1, Trmt61a, Trp53bp1, Trp53rka, Trp53rkb, Trpm1, Trpm2, Trub2, Tsga10, Tsnaxip1,
Tspoap1, Tspyl4, Tspyl5, Ttc12, Ttc21a, Ttc23l, Ttc27, Ttc29, Ttc39d, Ttc41, Ttc6, Ttc8, Ttll1, Ttll10, Ttll13, Ttll3, Ttll8, Ttll9, Tubb4b, Tube1, Tubgcp3, Tufm, Txlna, Txndc17, U2af2,
Ube2c, Ube2o, Ube2u, Ube4b, Ubl3, Ubn2, Ubxn10, Ubxn11, Ubxn2b, Ubxn6, Ufm1, Ufsp2, Uhrf1, Ulk4, Usp12, Usp2, Usp21, Usp22, Usp29, Usp30, Uvrag, Vcf2, Vcp, Vrk3, Vwa3b,
Wbp11, Wdfy1, Wdpcp, Wdr13, Wdr17, Wdr31, Wdr35, Wdr48, Wdr54, Wdr7, Wdr73, Wdr90, Wdr93, Wdtc1, Whr1, Whrn, Wiz, Wrap53, Wwox, Xpnpep3, Xpr1, Xrra1, Ybx2, Yeats2, Yjefn3,
Ywhae, Ywhaq, Ywhaz, Zbbx, Zbtb11, Zbtb40, Zbtb48, Zbtb5, Zc2hc1c, Zc3h10, Zc3h3, Zdhhc23, Zeb1, Zfat, Zfp184, Zfp24, Zfp287, Zfp37, Zfp386, Zfp407, Zfp444, Zfp446, Zfp459, Zfp46, Zfp473,
Zfp512, Zfp523, Zfp653, Zfp664, Zfp667, Zfp688, Zfp715, Zfp719, Zfp768, Zfp819, Zfyve28, Zmat2, Zmynd10, Znhit1, Znhit2, Znrd2, Znrf1, Zp3r, Zswim1, Zswim2
